# positive regulation of smooth muscle cell apoptotic process

Organism: Mus musculus
Source: Gene Ontology annotations
Aspect: biological process
Evidence codes: IDA direct assay; IEA electronic annotation; IGI genetic interaction; ISO sequence orthology; ISS sequence or structural similarity

Any process that activates or increases the frequency, rate, or extent of smooth muscle cell apoptotic process.

Genes annotated directly (9):
- Bag1 (BCL2-associated athanogene 1): involved in, ISS; ISO
- Cdkn2a (cyclin dependent kinase inhibitor 2A): involved in, IGI with Apoe PMID:20381282
- Foxo1 (forkhead box O1): involved in, ISS; ISO; IEA
- Ifng (interferon gamma): involved in, ISO
- Il12a (interleukin 12a): involved in, IEA; ISO
- Il12b (interleukin 12b): involved in, IEA; ISO
- Pdcd4 (programmed cell death 4): involved in, ISO
- Rbm10 (RNA binding motif protein 10): acts upstream of or within, IDA (positively regulates smooth muscle cell apoptotic process) PMID:19508861
- Stub1 (STIP1 homology and U-Box containing protein 1): involved in, ISS; ISO; IEA

Further genes annotated to more specific terms (8):
- Adcy10 (adenylate cyclase 10)
- Atf4 (activating transcription factor 4)
- E2f3 (E2F transcription factor 3)
- Grp (gastrin releasing peptide)
- Mfn2 (mitofusin 2)
- Pparg (peroxisome proliferator activated receptor gamma)
- Sod2 (superoxide dismutase 2, mitochondrial)
- Stk4 (serine/threonine kinase 4)

Identifier: GO:0034393
Synonyms: positive regulation of SMC apoptosis; up regulation of smooth muscle cell apoptosis; up-regulation of smooth muscle cell apoptosis; upregulation of smooth muscle cell apoptosis
Parent terms: is a positive regulation of muscle cell apoptotic process; is a regulation of smooth muscle cell apoptotic process
Regulates: positively regulates smooth muscle cell apoptotic process
Child terms with annotated genes: positive regulation of vascular associated smooth muscle cell apoptotic process (9)
